# convergent extension involved in somitogenesis (GO:0090246)

Organism: Mus musculus
Source: miEAA, GO Annotations indirect mature

microRNAs (11):
- mmu-miR-181a-5p
- mmu-miR-3076-5p
- mmu-miR-335-3p
- mmu-miR-466d-5p
- mmu-miR-466i-5p
- mmu-miR-466k
- mmu-miR-466l-5p
- mmu-miR-493-3p
- mmu-miR-669b-5p
- mmu-miR-7b-5p
- mmu-miR-9-5p
